Gene set: wnt3
Organism: Homo sapiens
Source: Harmonizome dataset GeneRIF Biological Term Annotations
Set type: biological term
Association: gene-biological term associations from literature-supported statements describing functions of genes
Measurement: association by literature curation
wingless-type MMTV integration site family, member 3. The WNT gene family consists of structurally related genes which encode secreted signaling proteins. These proteins have been implicated in oncogenesis and in several developmental processes, including regulation of cell fate and patterning during embryogenesis. This gene is a member of the WNT gene family. It encodes a protein which shows 98% amino acid identity to mouse Wnt3 protein, and 84% to human WNT3A protein, another WNT gene product. The mouse studies show the requirement of Wnt3 in primary axis formation in the mouse. Studies of the gene expression suggest that this gene may play a key role in some cases of human breast, rectal, lung, and gastric cancer through activation of the WNT-beta-catenin-TCF signaling pathway. This gene is clustered with WNT15, another family member, in the chromosome 17q21 region. [provided by RefSeq, Jul 2008] (NCBI Entrez Gene Database, 7473)

Genes (21):
WNT10A, CTNNB1, FZD2, SLC22A3, LRP6, WNT4, KDM6B, IRF6, WNT7B, FZD7, COL11A2, WNT9A, WNT3A, WNT3, KDM6A, WNT5B, ROR2, WLS, WNT16, WIF1, COL2A1
